# cerebellar atrophy, visual impairment, and psychomotor retardation

Organism: Homo sapiens
Source: Rat Genome Database disease ontology annotations
Evidence codes: IAGP association of genotype and phenotype

A syndrome that is characterized by cerebellar atrophy, visual impairment and psychomotor retardation and that has material basis in homozygous mutation in the EMC1 gene on chromosome 1p36.

Genes annotated directly (1):
- EMC1 (ER membrane protein complex subunit 1): IAGP from OMIM; IAGP from ClinVar PMID:25741868; IAGP from ClinVar PMID:28492532

Identifier: DOID:0081276
Synonyms: CAVIPMR; EMC1-RELATED CONDITION; EMC1-RELATED DISORDER
Parent terms: is a autosomal recessive disease; is a syndrome; is a Vision Disorders; is a Psychomotor Disorders; is a primary cerebellar degeneration
